Organism: Homo sapiens
Source: miEAA, miRTarBase mature

microRNAs (13):
hsa-miR-6858-5p hsa-miR-526b-5p hsa-miR-1289 hsa-miR-4689 hsa-miR-1224-5p hsa-miR-4309 hsa-miR-3915 hsa-miR-4796-5p hsa-miR-4751 hsa-miR-5004-5p hsa-miR-3198 hsa-miR-4294 hsa-miR-924

microRNA set: VNN1
